Disease: aggressive NK-cell leukemia
Species: Danio rerio
Database: Alliance of Genome Resources disease annotations
Description: A leukemia that is characterized by the systemic proliferation of NK cells closely associated with Epstein-Barr virus and that is located in the peripheral blood, bone marrow, liver, and spleen.
Identifier: DOID:1035
Synonyms: aggressive NK-cell leukaemia; large granular lymphocyte leukemia, NK-cell type; natural killer cell leukaemia; natural killer cell leukemia
Parent terms: is a cell type cancer; is a lymphoid leukemia; is a leukocyte disease
Evidence codes: IEA electronic annotation; TAS traceable author statement

Associated genes (3):
- stat5a (signal transducer and activator of transcription 5a): implicated via orthology, IEA based on STAT5B (Hsa)
- stat5b (signal transducer and activator of transcription 5b): implicated via orthology, IEA based on STAT5B (Hsa)
- tp53 (tumor protein p53): implicated, TAS (fb105) PMID:30192230
